Organism: Homo sapiens
Source: Probes & Drugs

Targets (8):
- FFP: biochemical pActivity 4.05
- KDM4E (lysine demethylase 4E): biochemical pActivity 4.4
- MAPT (microtubule associated protein tau): biochemical pActivity 5.0
- HTT (huntingtin): biochemical pActivity 4.45
- RXFP1 (relaxin family peptide receptor 1): biochemical pActivity 4.85
- RORC (RAR related orphan receptor C): biochemical pActivity 5.7
- IMPA1 (inositol monophosphatase 1): biochemical pActivity 5.5
- ALDH1A1 (aldehyde dehydrogenase 1 family member A1): biochemical pActivity 4.65

Compound: WAY-389623
